Hyperbilirubinemia type 1
Homo sapiens, Enrichr library Rare Diseases AutoRIF Gene Lists

Set type: genes associated with a disease
Resource: https://amp.pharm.mssm.edu/geneshot/

Genes (160):
ABCA1, ABCB1, ABCB11, ABCB4, ABCC2, ABCC3, ABCC4, ABO, ABR, ACE, ADAMTS13, ADM, AFP, AGA, AIP, ALB, ANG, ANK1, ARC, ATP11C, ATP8B1, BAD, BAX, BDNF, BOLL,
BORA, BRD4, C2, C3, C6, CA2, CA3, CASP3, CASP8, CBLC, CCK, CD14, CD33, CD34, CD4, CDA, CDC50A, CDKN1A, CEACAM5, CGA, CIC, CIT, CNBP, COIL, CRP,
CXCL10, CYP1A1, CYP1A2, CYP2A6, CYP2C19, CYP2C9, CYP2D6, CYP2E1, CYP3A4, CYP3A5, CYP7A1, DCC, DIAPH3, DRG1, EGFR, EPO, FADD, FES, FH, FLT3, G6PD, GALE, GALT, GAN, GDF15,
GEM, GFAP, GPI, GPT, HAL, HAMP, HBA1, HBD, HBM, HGF, HLA-DRB1, HMOX1, HNF1A, HNF1B, HP, IL10, ITCH, JAG1, KCNJ11, KIT, KRAS, KY, LCT, MAG, MARCO,
MC2R, MDM2, MOK, MPO, MSN, MYC, MYD88, NF1, NMS, NODAL, NOS2, NPC1, NTS, PHIP, PHLDA3, PIP, PNP, POLE, POLK, POMC, POR, PTH, PTPRN, RDX, REG3A,
REN, RET, RHD, S100B, SCT, SERPINA1, SLC22A1, SLC22A6, SLC25A13, SLC2A1, SLCO1B1, SLCO1B3, SMPD1, SRI, STAM, SULT2B1, TGFB1, TJP2, TLE5, TLR2, TLR4, TLR7, TLR8, TNF, TP53,
TRAF1, TUB, TYR, UGT1A1, UGT1A3, UGT1A4, UGT1A6, UGT1A7, UGT2B7, VIP
